vitamin D metabolic process
Xenopus tropicalis, Gene Ontology annotations

The chemical reactions and pathways involving vitamin D, any of a group of related, fat-soluble compounds that are derived from delta-5,7 steroids and play a central role in calcium metabolism. Specific forms of vitamin D include calciferol (ergocalciferol; vitamin D2) and cholecalciferol (calciol; vitamin D3).

Identifier: GO:0042359
Synonyms: vitamin D metabolism
Parent terms: is a steroid metabolic process
Aspect: biological process
Evidence codes: IBA biological aspect of ancestor

Genes annotated directly (2):
- cyp2r1 (cytochrome P450 family 2 subfamily R member 1): involved in, IBA
- gc (group-specific component (vitamin D binding protein)): involved in, IBA
